positive regulation of the force of heart contraction by norepinephrine
Mus musculus, Gene Ontology annotations

The process in which the secretion of norepinephrine into the bloodstream or released from nerve endings modulates the force of heart musclecontraction.

Identifier: GO:0003061
Synonyms: increased force of heart contraction by norepinephrine; noradrenaline cardiac inotropy; noradrenaline regulation of the strength of heart muscle contraction; norepinephrine cardiac inotropy
Parent terms: is a positive regulation of the force of heart contraction by chemical signal; part of positive regulation of the force of heart contraction by epinephrine-norepinephrine
Aspect: biological process
Evidence codes: ISO sequence orthology

Genes annotated directly (1):
- Adrb1 (adrenergic receptor, beta 1): involved in, ISO
